Relations of Homo sapiens HM13-AS1 in curated interaction databases, through Pathway Commons

HM13-AS1 interacts with TRIM25 (BioGRID) [PMID 29117863].